# stiff skin syndrome

Organism: Rattus norvegicus
Source: Rat Genome Database disease ontology annotations
Evidence codes: ISO sequence orthology

A skin disease characterized by hard, thick skin, usually over the entire body, limiting joint mobility and causing flexion contractures that has material basis in heterozygous mutation in the FBN1 gene on chromosome 15q21.1.

Genes annotated directly (1):
- Fbn1 (fibrillin 1): ISO from CTD; ISO from OMIM; ISO from ClinVar PMID:10189222

Identifier: DOID:0111561
Synonyms: SSKS
Parent terms: is a autosomal dominant disease; is a syndrome; is a Contracture; is a Genetic Skin Diseases
